Disease: Perlman syndrome
Species: Danio rerio
Database: Alliance of Genome Resources disease annotations
Description: A syndrome characterized by polyhydramnios with neonatal macrosomia, nephromegaly, distinctive facial appearance, renal dysplasia, nephroblastomatosis, and predisposition to Wilms tumor. It shows similarities to Beckwith-Wiedemann syndrome.
Identifier: DOID:0060476
Synonyms: DIS3L2-RELATED CONDITION; nephroblastomatosis, fetal ascites, macrosomia and Wilms tumor; nephroblastomatosis - fetal ascites - macrosomia - Wilms tumor; PRLMNS; renal hamartomas, nephroblastomatosis, and fetal gigantism
Parent terms: is a nephroblastoma; is a syndrome; is a Fetal Macrosomia
Evidence codes: IEA electronic annotation

Associated genes (1):
- dis3l2 (DIS3 like 3'-5' exoribonuclease 2): implicated via orthology, IEA based on DIS3L2 (Hsa), Dis3l2 (Mmu)
